Organism: Homo sapiens
Source: ChEA3 tissue library, endocrine glands
Content: genes co-expressed with the factor in samples of this tissue

Co-expressed genes (300):
HAPSTR1, AC092835.2, OR2C3, ZNF518A, PARG, RP11-504P24.3, RBBP4P2, ULK4P1, BMS1P4, PPP1R2, RP11-903H12.5, MIPEPP3, SCAMP1, ALG1L2, ZNF512, MICE, RPS21P4, ENPP7P4, ZBTB32, RPSAP41, ALX3, CTD-2547E10.6, ZNF705EP, ENPP7P1, RP11-403I13.4,
SPOPL, RP11-495P10.10, KIAA0040, RP3-465N24.5, AC007875.2, CDR1, GUCY2C, MRPL35P3, PFN1P6, RP11-382B18.5, TSSK1B, BP-2171C21.2, RP11-611O2.3, KIZ, RNY4P13, RP11-141C7.2, BMS1P3, RP11-73B2.6, PRB3, RP11-303G3.6, DDN, CFAP47, SUGT1, TRPC5OS, AC010547.9,
ANKRD62P1, ZCCHC18, DEFB109A, RP11-295P9.13, RP11-23J9.7, ANKRD18DP, CD99P1, RP11-794P6.2, PPP1R2B, COCH, RP5-937E21.8, CXorf51B, SYNM, ACOT6, ADAM7, FAM236A, DEFB109D, HCG27, C16orf82, RP11-266K4.1, XX-FW81066F1.2, SLC25A24P1, RP11-23J9.6, ZNF705A, LA16C-306E5.2,
RP11-84A14.6, RP11-402G3.3, RP1-172N19.1, CATSPERZ, RP11-204M4.2, RP11-27I1.4, NBPF5P, RP11-55J15.2, RP11-322N21.2, DEFB109B, TEX21P, RNF2P1, MMP12, AC098826.5, CCDC179, AC096579.13, TDH, RP11-369J21.13, RP11-403F21.4, CTD-2666L21.1, RP5-905H7.10, RP11-815J4.6, RP11-206L10.8, XXBAC-BPG32J3.20, CH17-472G23.1,
TUBA3C, TRBV27, CALML3, RP11-262H14.11, BMS1P21, RP11-343C2.7, TP53TG3, RP11-508N22.9, TAOK1, RP11-402G3.5, HSFY2, ULK4P2, RP11-119D9.4, BMS1P7, NUDT3, CTD-2313N18.7, PGBD4P3, CAPN3, PARP4P3, UGT2B17, RP11-249L12.1, CDIPTOSP, AC009120.3, SMURF2P1, SPINK7,
AC213203.1, RNASE4, RP11-141C7.5, GREP1, PRSS51, PPP1R2P1, ENPP7P3, CLDN34, CTD-2285G11.1, CCDC150P1, SAA2-SAA4, RP13-33H18.1, CFAP99, MCHR2, H3-4, CYP4F25P, RP11-419C5.2, TRGV2, ST7, REP15, RP11-322E11.6, GS1-259H13.13, IFNG, XXBAC-BPG181B23.6, SLC30A5,
MT1X, TUBA3D, RP11-104H15.12, MED28P7, RPS3AP34, OR6E1P, RNASE11, TMED11P, TRGV3, H3P4, PDXDC1, BP-2189O9.2, RPL23AP1, AF011889.5, PFN1P3, ADGRG3, CCPG1, LDC1P, PARGP1, HMGB1P35, TEX12, ZNF267, RP11-551L14.8, PTCHD3P1, KLRA1P,
AC027682.1, RP11-213G2.1, RP11-248C1.3, NKAPP1, RP11-236F9.2, RP11-146B14.1, RP11-96L14.8, IFITM4P, STAC3, CASP8AP2, AC090958.5, PDPK2P, DCAF8L2, STRIP1, AC093724.2, OR10R2, PFN1P8, RP11-77K12.5, TTC36, AC005779.2, RP11-392E22.5, ACSM5P1, ANKRD18A, RP11-104G3.2, MAL2,
PFN1P4, OFD1P6Y, SEC22B, SSPN, IDI2, PRM2, ADIPOQ, RP11-1023L17.1, KCNJ10, RP11-15B24.3, ANTXRL, CSPG4P10, OR2A1, AC023908.1, PPP1R2P2, VXN, MBL1P, XX-CR54.1, ZNF337, IQCH, ADAM5, CTD-2134P3.2, SDHAP1, INHCAP, SUGT1P3,
OR10R3P, CHSY3, ATE1OSP, CMTM2, PDXDC2P, RP4-777O23.3, IGHE, FXYD6-FXYD2, RP11-451G4.2, AC131097.4, RP11-702H23.2, TPTE2P5, NBPF4, CLEC12B, MGAM2, PRIM2, RP11-645C24.4, CSPG4P11, RP11-407P15.1, ANTXRLP1, RP11-50E11.2, RP11-368M16.7, PCBP2, RP11-15H20.8, RP11-43F13.1,
RPL23AP51, RP11-1223D19.2, DEFB131A, MRPS31P4, RP11-123K3.4, ZNRF2P2, ZP3RP, FAM90A2P, RP11-885B4.2, LILRA3, PDZK1P1, AL450992.6, AC007272.3, ADAD2, LY6L, BMS1, AC243790.1, RP11-403P17.5, CTTNBP2NL, UBXN8, RNASE2, CST13P, TSSK2, POLDIP2, SPEM1,
TMEM260, PLGLB2, SORD2P, ZKSCAN2, ZBTB45P1, SERTM2, RP11-553K23.2, POLR1HASP, TTC4P1, RP11-506K19.1, OR7E12P, IL21, RPS4XP16, GHRL, OR2A9P, C1QTNF9B, FGF10, JRK, C1QTNF9, CALHM6, TRGV4, LBX1, AC018804.6, C16orf46, PRM1

Transcription factor: CREB1 (cAMP responsive element binding protein 1)
